regulation of appetite
Danio rerio, FishEnrichr library Phenotype GeneRIF Predicted zscore

Set type: genes predicted for the term from their co-expression with genes already linked to it

Genes (69):
- pak1 (p21 protein (Cdc42/Rac)-activated kinase 1)
- galr2b (galanin receptor 2b)
- nxph1 (neurexophilin 1)
- kiss1ra (KISS1 receptor a)
- snap25a (synaptosome associated protein 25a)
- ghsra (growth hormone secretagogue receptor a)
- olfm1a (olfactomedin 1a)
- pth1b (parathyroid hormone 1b)
- smad9 (SMAD family member 9)
- tnni1a (troponin I type 1a (skeletal, slow))
- aicda (activation induced cytidine deaminase)
- hsp90aa1.2 (heat shock protein 90 alpha family class A member 1, tandem duplicate 2)
- lft1 (lefty1)
- ext1b (exostosin glycosyltransferase 1b)
- plxnb2b (plexin b2b)
- pcdh17 (protocadherin 17)
- dnaaf11 (dynein axonemal assembly factor 11)
- abrab (actin binding Rho activating protein b)
- oxt (oxytocin)
- kidins220b (kinase D interacting substrate 220b)
- cacna1ab (calcium voltage-gated channel subunit alpha1 Ab)
- foxa3 (forkhead box A3)
- pth4 (parathyroid hormone 4)
- pdcd4b (programmed cell death 4b)
- lef1 (lymphoid enhancer binding factor 1)
- e2f1 (E2F transcription factor 1)
- chd5 (chromodomain helicase DNA binding protein 5)
- kcnk10a (potassium two pore domain channel subfamily K member 10a)
- crhb (corticotropin releasing hormone b)
- appb (amyloid beta precursor protein b)
- diras1a (DIRAS family GTPase 1a)
- draxina (dorsal inhibitory axon guidance protein a)
- npy (neuropeptide Y)
- bmp7a (bone morphogenetic protein 7a)
- ldb2a (LIM domain binding 2a)
- znf219 (zinc finger protein 219)
- npas4a (neuronal PAS domain protein 4a)
- nr5a1a (nuclear receptor subfamily 5, group A, member 1a)
- ndr2 (nodal-related 2)
- eno2 (enolase 2)
- sox32 (SRY-box transcription factor 32)
- cacng2a (calcium voltage-gated channel auxiliary subunit gamma 2a)
- dmxl2 (Dmx like 2)
- avp (arginine vasopressin)
- chrd (chordin)
- npas4l (neuronal PAS domain protein 4 like)
- cyp19a1a (cytochrome P450 family 19 subfamily A member 1a)
- hcrt (hypocretin neuropeptide precursor)
- fgf1a (fibroblast growth factor 1a)
- lmo4b (LIM domain only 4b)
- ca8 (carbonic anhydrase 8 (inactive))
- clstn1 (calsyntenin 1)
- gap43 (growth associated protein 43)
- mul2 (mitochondrial E3 ubiquitin protein ligase 2)
- atp6ap2 (ATPase H+ transporting accessory protein 2)
- pcdh19 (protocadherin 19)
- pcdh15a (protocadherin-related 15a)
- gcgrb (glucagon receptor b)
- sim1a (SIM bHLH transcription factor 1a)
- rxfp1 (relaxin family peptide receptor 1)
- mtmr8 (myotubularin related protein 8)
- grna (granulin a)
- hsp70.3 (heat shock cognate 70-kd protein, tandem duplicate 3)
- kcnip3b (potassium voltage-gated channel interacting protein 3b)
- vamp2 (vesicle-associated membrane protein 2)
- asic4a (acid sensing ion channel subunit family member 4a)
- ccdc136b (coiled-coil domain containing 136b)
- fgf5 (fibroblast growth factor 5)
- cplx2a (complexin 2a)
